regulation of alpha-beta T cell proliferation
Homo sapiens, Harmonizome dataset GO Biological Process Annotations 2023

Any process that modulates the frequency, rate or extent of alpha-beta T cell proliferation. (Gene Ontology, GO_0046640)

Link: http://amigo.geneontology.org/amigo/term/GO_0046640
Set type: biological process
Association: gene-biological process associations from curated gene annotations
Measurement: association by literature curation

Genes (8):
- CCR2 (C-C motif chemokine receptor 2)
- EBI3 (Epstein-Barr virus induced 3)
- IRF1 (interferon regulatory factor 1)
- MAPK8IP1 (mitogen-activated protein kinase 8 interacting protein 1)
- SH3RF1 (SH3 domain containing ring finger 1)
- SYK (spleen associated tyrosine kinase)
- TNFRSF14 (TNF receptor superfamily member 14)
- TNFSF4 (TNF superfamily member 4)
